# RFX3 (regulatory factor X3)

Organism: Homo sapiens
Source: ChEA3 tissue library, prostate
Content: genes co-expressed with the factor in samples of this tissue

Co-expressed genes (300):
DMXL1 GCC2 SMAD4 TET2 PIAS2 PCMTD1 LPP COBLL1 PDLIM5 BRAF MAPK10 ABI2 PBOV1 LRRTM2 SHPRH AAK1 PPM1A TAB3 ARID1B LRP2BP FAM13C UBN2 PHC3 RP11-62E14.2 DPY19L3
POU5F2 N4BP2L2 RP11-1023L17.1 EFCAB13 RBM47 ZKSCAN1 BLTP1 DOCK4 LONRF2 SLC4A4 GK5 ZNF493 ABCA5 SCIN STXBP6 LHFPL5 INO80D INTS6 MPV17L PAPPA HOOK3 ZDHHC21 AFF1 ZNF708 ZNF652
ZBTB44 GPR22 UNC5C ZBTB20 MBD5 ZNF587B ZNF233 RORA REPS2 ZMAT1 AC092881.1 TAS2R30 TTC3 NKTR RP11-226E21.4 GOLGB1 DDX17 TIGD1 USF3 FBXO25 ZNF507 NHLRC2 SECISBP2L TNRC6B VPS13C
ELK4 ITPR2 BRWD1 PARP8 CNTNAP2 PPP1R9A AFDN ARL17B GRK3 AFF3 WDR27 ALG13 FARP1 PARD3B MKLN1 ZNF562 ZNF224 LRRN3 CFAP44 SMG1 OGT RP11-950K24.2 SECISBP2 ZNF417 CD302
NSUN7 ZNF704 RGPD5 ZNF814 RAB3IP ZNF559-ZNF177 MPDZ RP11-437B10.1 LATS1 HLA-DQA1 HSPD1P11 NPNT KANSL1L GARNL3 NOTCH2NLA CFLAR LRRC37A3 UTRN B4GALNT2 ATP8A1 FAM9C ZNF235 ZNF33A CARINH USP34
CCDC125 ZNF528 NFIB RALGAPA1 RP1-27C22.1 ELF2 BEND4 CA5B MDM4 SMAD2 CC2D2A GOLGA2P5 PLEKHA5 TXLNGY SPATA6L ZNF587 SMARCA2 WDFY3 RP11-393I2.2 TVP23C REV3L ZNF280D MTND4P32 PHACTR2 ZNF577
EFHC1 MON2 AC010240.2 NPIPB4 NT5DC3 SLC25A27 PTGR3 ZNF431 ATXN2 MTMR10 ZBTB37 ZNF841 RUFY3 CHD6 MYO9A ZFP14 DDHD1 RP11-188C12.2 WDR93 REL RAB27A PIGFP2 ANKRD36 FAM47E PRSS48
GOLGA4 AC073333.1 RP11-274B21.1 MRTFB FOXP1 MFSD1P1 MED28 CPLANE1 FBXL20 SPDYE16 ZNF189 MTND2P2 ZNF621 RP11-225N10.3 KMT2C NOPCHAP1 KRABD5 ESRRG RP11-124L9.2 AHI1 ZNF667 ERVW-1 SLC22A5 ZNF91 PLA2R1
TC2N DNAH5 GPM6B TEX9 ZNF440 ARHGAP12 AC074141.3 ATXN3 LNPEP AP000769.1 MTCO3P2 SPDYA LIFR SERINC5 ZNF37A FBXL4 ZNF529 SMG1P1 N4BP2 ABCC4 PARP11 DENND11 BBIP1 AKAP19 KIAA0825
FAM241A CLASP2 PHF21B RGPD6 ATXN7 ZNF586 PTPN13 ACSM2A AC009060.1 PCCA SIM2 DIP2C-AS1 C9orf72 FAM111A IL1R1 ZNF585A CENPC BAZ2B ATXN1 AASS ZNF33B SENP6 PBX1 ARHGEF38 ZNF552
ZNF721 ICA1L CCDC186 CATSPER2 UTY ADGRV1 NXNL2 AKR1B15 ABCA9 CNKSR3 ZNF790 PDE7A TSPAN19 RP11-453N18.1 NFAT5 DNAH7 RP11-1264N5.1 ZNF470 DMTF1 CREBRF SMG1P3 ABCA6 ZNF782 MYSM1 AFF4
SAMD5 AKT3 ZNF292 SCAF8 FNTA SLX4IP PREX2 CLN5 ETF1P2 CARD8 RC3H1 ZNF451 CFAP70 ZNF26 AC024560.3 AMN1 FGF13 CDKL5 ZNF264 PIKFYVE ZNF483 ZNF571 SORBS2 ZNF141 AC074367.1
